# response to metformin

Organism: Mus musculus
Source: Gene Ontology annotations
Aspect: biological process
Evidence codes: IDA direct assay; IEA electronic annotation; IMP mutant phenotype; ISO sequence orthology

Any process that results in a change in state or activity of a cell or an organism (in terms of movement, secretion, enzyme production, gene expression, etc.) as a result of a metformin stimulus.

Genes annotated directly (3):
- Cntnap2 (contactin associated protein-like 2): involved in, IMP PMID:31874168
- Gdf15 (growth differentiation factor 15): involved in, IDA PMID:31875646; IDA PMID:32694673; IEA; ISO
- Gfral (GDNF family receptor alpha like): involved in, IMP PMID:31875646

Identifier: GO:1901558
Parent terms: is a response to nitrogen compound
